NHLH1 (nescient helix-loop-helix 1)
Homo sapiens, ChEA3 tissue library, muscle

Content: genes co-expressed with the factor in samples of this tissue

Co-expressed genes (300):
CRYBA4, ALOXE3, TEX19, EVPLL, LGI3, HCG4P8, OC90, OR7E35P, LL0XNC01-16G2.1, TUBB8P7, FMR1NB, TMEM95, RP11-529A4.12, NPBWR1, RP11-751L19.1, HTR3C, PLA2G12B, HLA-G, DHDH, CABP2, DMRTB1, RPS5P7, CHRNA2, RP1-102G20.2, TNK1,
CRYBB2, KRTAP10-7, CFAP144P1, XRCC6P1, AP000593.5, NANOS2, RP1-37N7.5, TIGD3, PNLDC1, CRLF2, U82695.5, KRTAP10-4, NLRP7, HSPD1P10, CIR1P2, HSPA6, VCX3A, HMGB1P26, CFAP53, THOC6, DNMT3L, OR7E11P, RIPPLY1, RP11-358N4.3, ATP2B3,
RP11-505O17.1, TPSP2, CCDC187, MYLKP1, TUBB8P8, VCX, KRT18P3, NUDC, KRT78, OR14I1, PRSS29P, FOXJ1, AP000648.6, PRR30, DEDD2, TRIML2, TMPRSS9, ZFAND2A, ACSM1, KRTAP10-3, MRGPRX2, RP11-720N19.1, SERINC4, IMPDH1P10, RP11-358N4.6,
RLN3, TARM1, DHX34, HSPA7, SERPINC1, TEKT3, CD1A, IGBP1P4, HSPH1, PRSS55, MTND4P24, ERICH5, EDN2, AC114814.2, KRT18P16, KRTAP19-5, RP11-434D2.11, TCERG1L, MTND5P11, GLOD5, DNAAF3, PRM1, NSG2, BTN1A1, TRIM64DP,
SLC25A41, GALNT9, PUDPP3, MEF2B, MMP25, IFNL2, IL31, HSPA1L, LHX5, VSTM1, RP11-309L24.6, DNAH17, KRT8P23, RP11-616M22.9, STIP1, DRD5, RSRC2, RCC2P3, PLK5, CTB-60E11.11, SSX4, SSX4B, SLC22A1, FAM90A1, DNAI2,
MAEA, NAP1L4P2, TULP2, OPN1MW2, AMYP1, SCGB1D4, AC226119.4, TNN, PPP1R15A, ARL14, LELP1, ASPHD2, GIP, TUBB8, MGAT5B, SELPLG, GLT6D1, TAF7L, NANOS3, LACTBL1, TMPOP1, CACYBP, RP11-807H22.5, MOGAT2, IL20,
MFAP1P1, CTC-661I16.2, ZNRF4, ASNSP6, CRYBB1, CHORDC1, RSPH10B2, TSPYL2, WAS, BFSP1, PCNPP3, PGBP, PHYHIP, KRT18P48, RP11-157F24.1, ACTRT2, RP6-43L17.2, TAF7, CARD11, CFAP57, SSTR3, RP11-89B16.2, PDZK1, ZBTB46, RP6-43L17.1,
RP11-149P14.1, DUSP5P2, UBE2V1P4, KPNA7, AL590235.1, PROZ, RP11-599B13.9, AHSA1, NEK11, NPIPB7, ASCL1, FAM53A, SYT3, RP11-504E21.1, C9orf57, VCX3B, SLC25A5P4, IFNL1, RP11-665C14.1, FNDC9, HMOX1, HSPE1, FBXL14, MTCO3P22, RPL13AP2,
RP11-93K22.1, POU2F2, KRT18P17, RP11-134L4.2, RDH12, PNOC, MTRNR2L3, RP5-850E9.3, RAB17, CTD-2613O8.1, OR6D1P, MEIOSIN, TEKT1, SART1, OR7E158P, CRTC2, TRIML1, MTND4P12, DAGLB, HNF1B, GARIN3, AMY1C, IFNA2, RP11-700F16.2, CCDC9,
RP11-313I2.7, KCNK18, CHORDC2P, BAG3, NUTM2HP, ARL14EPL, PLA2G1B, ZNF646, RP11-10A2.1, OR7E106P, AL137860.1, GADD45G, CPNE6, LHX8, ARSH, FAM47DP, MRPL18, KRTAP10-1, GPA33, GCNA, C2orf78, TEX14, IL12A, RNASE10, ZFR2,
LCK, HP, ADM5, PINX1, RHNO1, TNP2, KLK6, CTD-2587H24.4, GRHL3, RPL6P5, C4orf50, RANGAP1, RP11-240B13.2, RP11-76N22.1, SALL3, TAS2R2, RP11-106J23.1, ZSWIM3, GCGR, SPOUT1, PRKD2, AC243756.1, EEF1DP8, DNAJA1, RP11-344N17.12,
AL513523.1, AL513523.2, SLC25A17, FAM90A13, PLB1, E2F4P1, AF241726.2, AKR1C6P, ALOX12B, RPL36P1, ABL2, THAP4, HSPA4, STX1B, TRPC2, HSPA4L, MAS1, CCDC88B, CCDC81, OR2BH1P, RESP18, GTF2IRD2P1, RP11-345K9.3, OR9G1, C22orf31
